Cell type: Mesangial cells
Species: Homo sapiens
Database: PanglaoDB
Organ: Kidney
Germ layer: Mesoderm

Canonical markers (33):
ACTA2, ACTN1, AKAP12, ANGPT2, ARID5B, CALD1, CCR7, CSTB, FILIP1L, FLNA, FN1, GATA3, HOPX, ITGA8, MAP3K20, MEF2C, MYL9, NR4A2, PAWR, PDE3A, PDGFRB, PTN, RASD1, ROCK1, SERPINE2,
SH3BGRL, SMARCA5, SNCG, TBX18, TEK, THY1, TNS1, TPM2

Other markers (24):
MRC1 ECM1 LRP5 ADAMTSL4 DYRK1A PER3 PLA2R1 NOCT OGT NCOA2 PDGFB CCN2 FGF1 MIB1 EMILIN1 TRIP4 PLAU NOSTRIN LEF1 SFRP2 LATS2 PML AMOTL2 YAP1
